Organism: Rattus norvegicus
Source: miEAA, miRWalk GO mature

microRNAs (3):
rno-miR-96-5p, rno-miR-24-3p, rno-miR-182

microRNA set: GO0030316 osteoclast differentiation
